regulation of mRNA stability involved in response to stress
Mus musculus, miEAA, miRPathDB GO Biological process mature

microRNAs (5):
- mmu-miR-3080-3p
- mmu-miR-511-5p
- mmu-miR-3092-3p
- mmu-miR-532-5p
- mmu-miR-1946b
